GO term: receptor localization to non-motile cilium
Species: Sus scrofa
Database: Gene Ontology annotations
Description: A process in which a receptor is transported to, or maintained in, a location within a non-motile cilium.
Identifier: GO:0097500
Parent terms: is a protein localization to non-motile cilium; is a protein localization to ciliary membrane
Aspect: biological process
Evidence codes: IBA biological aspect of ancestor

Genes annotated directly (2):
- ARL13A (ADP ribosylation factor like GTPase 13A): involved in, IBA
- BBIP1 (BBSome interacting protein 1): involved in, IBA
